# positive regulation of bipolar cell growth

Organism: Nakaseomyces glabratus CBS 138
Source: Gene Ontology annotations
Aspect: biological process
Evidence codes: IEA electronic annotation

Any process that activates or increases the frequency, rate or extent of bipolar cell growth, polarized growth from both ends of a cell.

Genes annotated directly (1):
- CAGL0M11968g: acts upstream of or within, IEA

Identifier: GO:0051518
Synonyms: up regulation of bipolar cell growth; up-regulation of bipolar cell growth; upregulation of bipolar cell growth
Parent terms: is a positive regulation of unidimensional cell growth; is a regulation of bipolar cell growth
Regulates: positively regulates bipolar cell growth
